Loeys-Dietz Syndrome, Type 1b
Homo sapiens, Rat Genome Database disease ontology annotations

Identifier: DOID:9006193
Parent terms: is a Loeys-Dietz syndrome; is a thoracic aortic aneurysm
Evidence codes: IAGP association of genotype and phenotype

Genes annotated directly (1):
- TMPO (thymopoietin): IAGP from ClinVar PMID:28492532
